Organism: Homo sapiens
Source: Gene Ontology annotations
Aspect: biological process
Evidence codes: ISS sequence or structural similarity

Genes annotated directly (1):
- PHOX2B (paired like homeobox 2B): involved in, ISS

GO term: efferent axon development in a lateral line nerve
The process whose specific outcome is the progression of an efferent axon in a lateral line nerve over time from its formation to the mature structure. This process includes axonogenesis and pathfinding of the efferent axons in any lateral line nerve.
Identifier: GO:0048894
Parent terms: is a central nervous system neuron axonogenesis; part of lateral line nerve development
